negative regulation of microtubule polymerization
Xenopus tropicalis, Gene Ontology annotations

Any process that stops, prevents, or reduces the frequency, rate or extent of microtubule polymerization.

Identifier: GO:0031115
Synonyms: down regulation of microtubule polymerization; down-regulation of microtubule polymerization; downregulation of microtubule polymerization
Parent terms: is a negative regulation of microtubule polymerization or depolymerization; is a regulation of microtubule polymerization; is a negative regulation of protein polymerization; is a negative regulation of supramolecular fiber organization
Regulates: negatively regulates microtubule polymerization
Aspect: biological process
Evidence codes: IBA biological aspect of ancestor; IEA electronic annotation; ISS sequence or structural similarity

Genes annotated directly (3):
- inpp5j (inositol polyphosphate-5-phosphatase J): involved in, IBA
- mapre1 (microtubule associated protein RP/EB family member 1): acts upstream of or within, ISS
- tbcd (tubulin folding cofactor D): acts upstream of or within, IEA
